PPARA (peroxisome proliferator activated receptor alpha)
Homo sapiens, ChEA3 tissue library, muscle

Content: genes co-expressed with the factor in samples of this tissue

Co-expressed genes (300):
FBXO40 VWA8 USP13 MYOM2 NDUFS1 LMOD2 NEU3 SLCO5A1 PCBD2 PPP2R3A TXLNB KALRN CIPC ZYG11B MYPN GPD1L ASB11 PAIP2B TBX15 NR3C2 FEM1A RNF144B ANO5 KLHL31 LRRC2
MAP2K6 EXOC6 MYOT CLASP2 KIF1B PPM1A PDE4DIP ZBTB44 CLCN4 FSD2 ZNF41 FHIP1A ATP1A2 CACNA1S ASB14 TPM3 DAPK2 MRPS30 B3GALNT2 C1orf21 PPP1R3A KPNA4 PRKCQ UBR3 RASGRP3
ALDH6A1 SLC9A2 ATP8A1 ADCY2 USP24 RRAGD KBTBD12 RMND5A CPEB3 EPM2A PTPN3 MTUS1 SLC7A2 AC013461.1 THRB SAR1B LMOD3 MPP7 ESR1 SIX4 NRAP PDE7A PATJ PLA2G4C SFMBT1
PLCL2 PRKAA2 MTMR3 TBC1D8 CEP85 F8 FAF1 TMLHE PTPN4 MIA2 ACSS1 ZFP3 CEP68 TMCC1 HOMER2 MYBPC1 MTMR10 NXPE3 RPP14 KIAA0408 OXNAD1 DIS3L SIRT5 SRL FBXO34
SOS2 SVIL SLC49A4 LYRM7 NT5C1A SLC20A2 SYNJ2BP CLPX LRRC39 SATB1 FGGY UBR2 HSDL2 KIAA0232 PCMTD1 DTNA QRSL1 MYOM3 PRKAR2A USP38 ACOX1 CASQ1 ITGB6 LONRF2 AKAP1
APPL1 SESN1 KAT2B PKIA RBL1 GTF2IRD2B NDUFA9 DBT NNT PARVB ABCB4 USP25 TRIM72 KLHL33 COQ8A CDKAL1 MAVS ETFBKMT REV1 SGCG ARHGEF6 COQ7 DGLUCY DHTKD1 FHL1
ENAM RPS6KA3 TRDN XK MAPDA GPHN PYGM FAM185A ADRB2 CAND2 FOXN3 CMYA5 FAN1 ETFDH PRKN BKGD ZFYVE9 RALGAPA2 CA3 C10orf71 CUL4A CFL2 TAPT1 PDLIM3 INSR
HERC1 CECR2 CAMK2G HECTD1 ASB8 DPP8 NEB LIMCH1 OSBPL11 WI2-1896O14.1 ALDH1L1 EYA4 ACAT1 PLCL1 ACSS2 SLC47A1 TACC2 TARS3 OTUD7B TRMT2B GHR TDRD3 ANKRD39 RP11-766F14.2 PYGO1
BOLL PTCD3 ABHD1 CLIC5 RPL3L SMYD4 KANSL3 AOPEP PFKM AMPD1 ANKRD40 CLIP1 ZXDC FBXO3 TPD52L1 PPP3CC BCL2 COX10 KLHL24 CLASP1 TRAK1 CPT1B MYOZ1 AGBL1 DDI2
OGDH CAMK2A SCN2B BCL2L13 AQP4 EGLN1 USF3 NUDT19 DOP1B APOBEC2 SMARCA2 NR1D2 ASB4 NOS1 GCFC2 FXR1 SLC2A5 ZXDA EGF CRY2 NAA30 PRKG1 TMEM38B PPARGC1B PTGR3
NUDT3 FBXW7 ZNF366 GPR157 CNOT4 MAP4 PHTF2 AKAP19 MID2 ZNF181 SOX6 BDH1 CADM2 KCNJ11 SPPL2A PPIP5K1 ACADSB SLC25A12 KIAA1217 PCM1 C2orf68 GUF1 BICRAL TBC1D4 STARD7
TENT5C P2RY2 ALPK3 COX15 HLF NEK10 LGALSL ZBTB18 CUL5 LPIN1 CACNA2D3 ANK1 SIM1 DET1 RBFOX1 DCAF6 CH17-472G23.4 SLC25A4 AKAP6 UBE2D4 SLC36A2 ATP2A2 LRRC30 KLHL41 MTPAP
